Organism: Homo sapiens
Source: Harmonizome dataset TISSUES Text-mining Tissue Protein Expression Evidence Scores
Set type: tissue
Association: protein-tissue associations from automated text-mining of biomedical literature
Measurement: association by text-mining

Genes (504):
PPARG, INS, DLK1, FABP4, LPL, FASN, LEP, PLIN1, SREBF1, CEBPD, UCP1, WNT10B, LIPE, CFD, RETN, IRS1, CEBPB, PPARA, AKT1, INSR, GOT2, SCD, TSHR, ADIG, GPC3,
IGF1, ADD1, AEBP1, PRDM16, ST13, ZNF423, C5AR2, TNF, CIDEC, HSD11B1, CD36, LYRM1, KLF15, SCARB2, PNPLA2, SIRT1, FOXO1, GHR, MIXL1, SCARB1, SLC2A1, AGT, PLIN2, GATA2, UCP2,
DDIT3, IL6, STEAP4, NR3C1, CCL2, SERPINE1, TRARG1, ADIRF, LPIN1, AOC2, NAMPT, ACACA, INSIG1, DGAT1, TRIM35, INSIG2, CREB1, NOC3L, IFI27L2, RXRA, DLK2, GPD1, SCD5, ADIPOR1, ADRB3,
JAK2, KLF2, IL11, SMAP2, AGPAT2, CTDSP1, AKR1C3, SLC27A1, G0S2, AOC3, PDE3B, GHRL, GAPDH, KLF5, FGF21, IRS2, FN1, BMP4, CCND1, WNT10A, ALMS1, PTGR3, PLIN4, SKP2, GPR39,
CRTC2, CAV1, AKR1C2, TAF13, TMEM182, LGI3, CDK2, TRIB3, MTOR, FGF1, NDN, JUN, RBP4, RHOQ, FFAR2, LRP6, ADIPOR2, ACSL1, IGF1R, FABP5, TF, LRRC8C, AQP7, ARID5B, FGF2,
FOS, ACLY, IRS4, H6PD, PSMC6, DVL2, LMNA, CASP3, CIDEA, SERPINA12, UCP3, FOXP2, CYP19A1, TFAM, ELAVL1, DGAT2, CREBL2, BRD8, OSBPL10, STAT5A, ABHD5, GINS1, RAI14, SIK2, TGFB1,
INTS6, WNT3A, BSCL2, GATA3, LEPR, GSK3B, AKT2, SLC27A4, SLC2A4, STAT3, MLXIPL, TSPAN31, HDAC9, E2F4, RGS2, THRAP3, PPARD, CELF1, RUNX2, FOXC2, PC, NRIP1, IGFBP3, GCNT2, DUSP10,
SFRP5, CPEB1, VDR, HDAC1, TLE3, KLF7, OIP5, ENPP2, DACT1, SP1, ELAVL2, EDC4, BBS12, RCOR2, RPSA, BBS9, ACTG1, PTGS2, KAT2B, ACKR1, ATIC, ADM, RARG, TMEM26, THRA,
NR1H4, RPL18, BBS10, FNDC5, ACTB, AKT1S1, LOX, MIR26B, AKR1C1, INPPL1, SRSF5, MECOM, MYOG, KAT7, PLG, BRD2, SLC25A27, LPGAT1, ACACB, ADCY2, KLF10, SFRP1, H4C15, H4C1, H4C5,
H4C2, H4C3, H4C4, H4C12, H4C11, H4C9, H4C8, H4C14, H4C6, H4C13, H4C16, SUCLG2, C1QTNF3, PTPN1, MCTS1, ZHX2, MSTN, NR1H3, ADAM17, KEAP1, ACOT2, RARRES2, MFN2, UBE2L6, PDZRN3,
BAMBI, IGFBP2, RAB4B, RPS6KB1, H3-7, HTATIP2, FZD1, FTO, BMP7, INHBB, H3-3A, H3-3B, MAP3K2, ADAM23, REPIN1, HSF5, LGALS12, IL1B, BBS5, FAM120B, RB1, MYF5, JAZF1, TRAK1, HOXD4,
LPAR2, PGF, MIR346, GNAQ, TAF8, LGALS4, RNF20, STAT1, CCNG2, FSTL1, ANKRD26, RPL6, ALPG, BMP2, NOTCH1, ALPL, SRC, CRTC3, ALPP, WNT1, TLR4, ANGPTL4, DIO3, RARA, CBL,
CXCL10, CLIC5, CCDC80, APOC2, DLL1, CAST, IPO8, HDAC3, AR, FGF10, SCAP, STAT5B, CDK4, ESRRA, RENBP, HSD17B1P1, BGLAP, HAS2, NMT2, BCLAF1, EBNA1BP2, ALOXE3, SPARC, ANXA5, RFC2,
CNR1, GPR45, CRABP2, MED1, KLF6, AXL, CTNNBL1, EMD, RUNX1T1, EPHX2, NR2F2, USP15, VGLL3, VAC14, TBC1D4, CLCN3, KDM4C, PRRX2, PTPRD, PEX16, PTPN12, SH3GLB1, IGFBP1, SLCO2A1, ASXL2,
MMP9, KLF4, DCP1A, CCN5, THOC1, PIAS3, CCAR1, GIP, CD68, PNLIP, HSP90AA1, ESR1, VEGFA, MC2R, MXD3, G6PD, CISD1, PTGES2, PARP1, RPS6, PTPN11, BAX, RPL27A, CD44, GIPR,
FUS, NOCT, TXNIP, CREBBP, PLAAT3, HIF1A, HOXA4, DCP2, ADAM28, MMP2, KAT5, RNF138, EGFL6, ATG5, PTPA, CASQ1, SSX2IP, THBS1, NUCB2, LPIN3, ADAMTS8, TP53, UQCRC1, ERO1A, FYN,
LIFR, USF1, PTGDS, SULT1E1, CUL3, ADRA2A, ALB, MAGED2, CAMKK2, HEY1, LDLR, ME2, ZC3H12A, NR1D1, THRSP, GFPT1, TOB2, FZD7, AHR, NR2C1, CPT2, TRPV1, YAP1, KDM2B, MCHR2,
DBI, FZD2, CASP7, PPARGC1A, APOD, ZFP36L2, CENPV, SMOC1, DUSP12, WNT6, MMP3, PARN, TLL1, OXSM, DICER1, CES1, FFAR3, TLR1, AZGP1, ME1, ADRB2, HELZ, HNRNPU, TSC22D3, HNF4A,
BANP, CYTH2, ARHGEF19, C3, ACE, ARL4A, DDT, ELOVL1, ELOVL3, EPSTI1, DHFR, CRADD, EIF2S1, SOS2, YIPF2, ADA, PROKR1, PTPRE, MAP3K13, NELL1, ELOVL2, VCL, ESRRG, CITED1, HES1,
SFTPA1, MAP3K12, FBLN2, ETV5, GREM1, GH2, PNPLA3, SLC25A19, NAIP, PRLR, PDS5B, MGLL, ISG20, GK, RAMP2, ATP6AP2, SULT2A1, WDFY2, PTGDR, CDH11, NCOR1, CCNE1, PROK2, EEA1, MYC,
EBF1, CD74, CALCRL, CCL5

Gene list: preadipocyte
A precursor to an adipocyte. (BRENDA Tissue and Enzyme Source Ontology, BTO_0001107)
